Organism: Homo sapiens
Source: Enrichr library Virus-Host PPI P-HIPSTer 2020
Set type: human proteins that interact, or are predicted to interact, with a virus or viral protein
Resource: http://phipster.org/

Genes (157):
ABTB2, ANK1, ANK2, ANK3, ANKAR, ANKEF1, ANKHD1, ANKK1, ANKRD1, ANKRD13C, ANKRD16, ANKRD17, ANKRD19P, ANKRD20A1, ANKRD20A4P, ANKRD20A8P, ANKRD23, ANKRD24, ANKRD27, ANKRD28, ANKRD30A, ANKRD30B, ANKRD33B, ANKRD35, ANKRD36B,
ANKRD36C, ANKRD37, ANKRD44, ANKRD49, ANKRD50, ANKRD52, ANKRD54, ANKRD55, ANKRD6, ANKRD60, ANKRD63, ANKRD65, ANKRD66, ANKS1A, ANKS1B, ANKS3, ANKS4B, AP2A1, APP, ARRB2, ASB1, ASB10, ASB11, ASB12, ASB13,
ASB14, ASB15, ASB16, ASB18, ASB3, ASB4, ASB5, ASB8, ASPG, ATM, BAG3, BARD1, BCAN, BCORL1, BRCA1, BTNL2, CAMTA2, CASKIN1, CASKIN2, CDKN2A, CLMP, CSNK2A1, CTNNB1, CTTNBP2, CXADR,
DAPK1, DIAPH1, DTX3, EHMT1, EHMT2, EP300, ESPN, ESPNL, ESR1, EZR, FANK1, FASLG, FEM1A, FEM1B, FN1, GABPB1, GABPB2, GRB2, HACE1, HAPLN4, IBTK, ICOSLG, IGSF8, ILK, INVS,
ITGA4, KIDINS220, LRIG3, MIB1, NECTIN3, NFKB1, NFKB2, NFKBIA, NFKBIE, NFKBIZ, NOTCH1, NOTCH2, NOTCH4, PFAS, PLA2G6, POTEE, POTEF, POTEG, POTEI, POTEJ, PPP1R12B, PPP1R12C, PPP1R27, RAD23B, RB1,
RBL1, RBL2, RFXANK, RIPK4, SFN, SMAD3, SRC, SRPK2, STAT1, SUMO2, TANC1, TANC2, TEX14, TNKS, TNKS2, TNNI3K, TRIM28, TRPA1, UACA, UBC, USH1G, VARS1, VCAM1, VSIG4, VSIG8,
VTCN1, YWHAB, YWHAE, YWHAG, YWHAH, YWHAQ, YWHAZ

Set: Human adenovirus 49 fiber
